Organism: Homo sapiens
Source: Enrichr library Rummagene signatures
Set type: gene sets mined from supplementary tables of open-access papers
Resource: https://rummagene.com/

Labelled up (1446):
PHLPP1, CLCN2, HOXC9, ULBP1, ITPKB, FOXD4, EFNA5, SERPINB9, INMT, ATF7IP, ZSWIM5, BAG1, UBOX5, MED26, IQCN, FOXO6, PDE3A, CPEB3, PCGF6, ARRDC3, POLR1C, YTHDC1, COL24A1, OR2B6, NFIA,
ULBP2, HOXC8, THOC6, HOXA3, ZNF628, JUNB, ETV3, OTUD5, N4BP2L1, FAM133B, H2AX, TENT5A, CAPNS2, DUSP5, DDX12P, BCL6, NXF1, MIER3, RBMS2, HIRA, STARD5, SIK3, TEPSIN, SESN1, FHDC1,
MRTFA, ABCC2, TUT7, H4C1, PPP4R3A, ZNF282, DHX8, YOD1, THUMPD2, RNF39, TNFSF9, KIAA0825, GUCA1B, CDK11A, DPF3, RBMS3, JMY, COMP, ACTL10, ZNF292, TERT, GPATCH8, GARIN5B, GABRE, KCNQ2,
MYO18A, MAT2A, KANSL2, H4C16, LMBR1L, TNFRSF10D, ARHGAP26, TSPYL2, EFNA3, CLDND2, NUFIP2, CCDC125, INA, LRRC37A3, ZNF836, MTF1, UTY, PRTG, ZNF90, FBXL8, GDF9, EPHB3, RCOR2, MEST, ADAMTS9,
PTBP2, DMRTA1, KRT6A, SPATA2, FGF18, ICAM5, CT47A2, TRPS1, DTL, WASF1, TESK2, ABHD5, ARL4C, TYW1, RFX7, RIPOR2, KDM3A, SLC17A9, CDK5R2, CT47A7, CD200R1L, POM121, JARID2, ZNF852, PIK3C2B,
CHKA, ANKRD54, CTH, TDG, POM121B, STX5, SLC12A2, DDX3X, PRR18, CNNM1, ANKDD1B, DCAF4L1, CDK11B, MNMIP1, FAM53C, ZFAND5, FKBP15, HOXB6, NFKBIZ, ADM, TCF7L2, CT47A11, RMND5A, MIDEAS, TPO,
FAM229A, BHLHE40, ESAM, LRRC69, DLL1, CWC25, PDK4, CTAGE15, FBXO42, MIER2, KDM5B, FDXR, PELI1, RHOB, PPP1R2P1, SMAD7, NDUFAF7, CCDC116, BRF1, FAM234B, CCDC28B, CCDC88B, NDUFAF5, OMP, KIF1B,
PHLDA2, RAB40A, PDZK1, RAB40B, LRRC37B, LAX1, AMMECR1L, TNFRSF10B, TEX14, SATB2, STARD9, SACK1C, ARID1B, CEP76, ZSCAN5A, SNAI1, ZSCAN5C, GRAP, TAF6L, FARP2, ZSWIM1, MKRN2, ERRFI1, DIPK2A, TBC1D8,
BEND3, BCL2L11, INO80D, SLC35G4, NFATC2, CLK1, DDX11, RNF122, PAX9, GRAPL, MYH7, NR4A3, SLC12A8, LAG3, XAB2, SLC25A25, TNFSF13B, GPHN, DCAF4L2, PHAF1, NFE2, STK38L, H2AC8, ZNF878, NRN1L,
DNAJC27, EIF4ENIF1, NOM1, BYSL, SRSF2, PGAP1, TNRC18, NMB, FBXW7, SCAI, PWWP2B, TRIM52, RASL11B, DCAF5, PHF12, PRPF39, ANKAR, SRSF7, RTN4R, GPATCH3, CBARP, USP15, H4C13, PISD, POU2F1,
ZNF136, NSUN4, LSMEM1, MYH3, DRD4, FLVCR1, MEGF9, MAP3K21, PLIN4, MUC20, REL, DCP1B, ZBTB49, FZD8, FOXF1, ZNF483, FRS2, DCUN1D2, SLC6A8, SUSD6, H4C6, MSANTD2, FAM133A, TNFRSF10C, PFKFB3,
UBXN7, CDK5R1, HOXA2, OTUD3, SORBS1, TSC22D3, UQCC5, GTF2B, WDFY2, WNK1, KIF21A, SPSB1, SOX18, NPTX2, TET1, NAF1, HBEGF, MAFF, PRPH, AXIN2, HLA-DOB, LTA, ACVR2A, FOXA1, RAB33B,
ATF3, PAPOLG, CX3CL1, STX1B, ZNF670, CCNT1, ZNF777, CACNB4, KRABD5, SRRM1, ZFHX4, FRG2B, CT47A12, RASAL2, LRRC8E, PEG10, NHEJ1, ZHX2, FAM117B, GDF15, PNP, CCDC157, SBNO1, DNAJC6, KLF5,
RGS16, ZNF317, GDF6, DAAM1, PIM3, NOP2, KLHL21, CASP7, TYMP, ADAMTS1, TMPRSS5, IL6R, TET3, CXXC1, WHAMM, FIGN, RNF25, ZNF708, CREBRF, SLC1A2, AVPI1, ZNF654, SUDS3, TMEM131L, SOWAHC,
MSX1, SOCS1, KHDC4, DACT3, DPF2, RRAD, PDZD8, ARHGAP32, SESN3, NGFR, PWWP2A, MATCAP2, RPRD2, CSNK1G1, SAFB2, GADD45G, CCDC200, DCUN1D3, H4C12, RNF227, ZNF124, PHC3, MSH4, HOXA6, FSD1L,
RFPL4A, BAG4, VWA3A, BRWD3, CTR9, CFP, FKBP5, MICB, RHOV, TRIM13, SRSF6, INSR, COL2A1, REV3L, ZNF385A, OTUD6B, MTF2, SLC67A2, SOX8, AQP3, SKI, PYGO2, CDKN1C, FAXDC2, HOXA7,
JAK3, ZNF296, TCHH, SELPLG, SPX, ZBTB43, MCC, BCORL1, RETREG3, GADD45A, BSCL2, IL18BP, ZBTB35, KLHL18, KLHL3, SIRT1, RSRC2, STIM2, KHDC1L, ZFP1, RBAK, RBBP6, H4C4, CCDC62, WNT9A,
ING1, H2AC4, NASP, SLC2A13, ARL4D, TLE3, KLF4, ZNF718, DYNLL2, PFKFB2, ALKBH5, BCOR, H4C5, H2AC25, MUC2, NCKAP5L, VCPKMT, DISP1, ZSCAN5B, DYRK1A, DOCK4, ZBTB17, MAFA, MIA2, GATAD2B,
ISG15, CASP2, ARID2, RHOF, AMY2A, IRX5, PIK3R3, HAPSTR1, PLCD4, CRAMP1, BCL2L15, PCNT, KBTBD7, CXXC5, PGD, ZCCHC3, IMPG2, ULBP3, ARRDC2, ABCC5, GPBAR1, TFAP2A, KSR1, ADAT2, YJU2B,
MYLK3, NCOA2, RBM38, PCDH8, TKTL1, ATAT1, SLC35G3, HK2, COQ10A, KRT6B, LRRC37A2, FOXC2, ALDH8A1, ZNF726, EPHA2, FAM43A, USF1, TRPC3, KRT16, CT47C1, ANGPTL4, KLHL26, ARMC8, RFPL2, TNRC6B,
MFSD2A, ENO3, POLR2F, AMBRA1, TP53, H4C14, LRATD1, UBAP1, PPP1R13B, SPINDOC, HHEX, CT47A4, ACIN1, PTMA, TMEM87A, DYRK1B, RGS2, GPR83, KIF5A, PAX3, ARHGAP42, ZNF784, CSRNP1, L2HGDH, DIO3,
DLX1, BRPF1, PRDM1, IRS2, PLK3, DUSP2, PHRF1, HNRNPAB, PITPNC1, NUP210L, PITX2, COX10, RSBN1, FAM222B, BRD10, TM7SF2, ATXN7L2, MED28, AMY2B, SETD1B, SERTAD1, RNF103, PARD3B, EPC2, SFPQ,
ZBTB20, KPNA6, BBC3, LHX4, DOCK3, HMBOX1, CRACR2B, ATAD2B, OSR2, PTPN6, RGL1, ZNF732, TXLNG, IRF7, EIF4A2, CBX4, NUAK1, IRF4, PDE7A, CT47A10, ONECUT2, B3GNT6, TRIM7, TARS3, NKRF,
ATG14, MAP3K8, NYAP1, GRPEL2, NR6A1, VAV2, RBM22, NFXL1, NFYA, PRX, RBM28, SLC43A2, SCAF4, GNA13, TBX3, RICTOR, PNPLA3, SLC1A3, TAMALIN, CHGA, MUC5AC, RIOK3, DGKE, SOX13, FRG2,
JUND, SYCP3, RRN3P2, SP6, SRPK3, ACVR1C, ZNF473, ZNF622, IER3, SNRNP48, UNC5B, MTMR3, FOXO1, NT5C3A, SKIDA1, ABHD17B, POLR2A, ARMC5, DDX5, HSD17B8, TMEM268, TRA2A, EBF3, BAZ2A, VAMP1,
CCDC85B, CCNT2, SEMA6C, ZBTB11, SDS, FBXO31, PSPC1, SIX2, AMY1A, SIPA1L2, PLK5, GNRH1, IL1A, CEP68, CT47A5, EPB41, ZNF8, EEIG1, ABCG4, NUDT17, SIK2, ERO1B, ATXN3, CTAGE8, AXDND1,
PPM1L, YRDC, HOXA11, HOXA4, CCDC13, SOCS3, CDKL4, LRRC57, NIM1K, TAC3, NT5DC3, NUDT10, ZCCHC2, AMY1C, CERT1, ZNF462, FTCD, SLC17A7, CTDSPL2, RNASEH2C, USPL1, ARIH1, CDC42EP4, HRCT1, DGCR8,
NUDT11, GLI3, RBM14-RBM4, CASTOR2, CDC25A, HINFP, CRISPLD2, HES6, IFFO2, SLC35G6, KBTBD8, DUSP6, HEXIM2, YY1, SEMA6A, UBTF, CELF1, CASTOR3P, ISL1, OSBPL6, ZFP30, EAF1, TIMM29, CCNJ, FBP2,
PMAIP1, ZSWIM6, ABCA1, KMT2C, SINHCAF, PHYHIP, S1PR3, TMEM121B, PHIP, ARC, DEPDC5, LAT2, ATOSA, NOLC1, FAM89B, NOS1AP, GNL1, NPFF, SNX27, RELT, CPEB4, MAP3K3, MUC6, PTCH1, TAS2R4,
ACTL7B, RCL1, HMGCS1, RNF225, USP37, DEDD2, DHRS11, CYB5D2, TENT5C, UBR2, GARIN4, TPRN, CT47B1, ZNF354C, SAP130, MTA2, POU4F3, EFNA4, PIM2, MED17, AMY1B, EFNB1, ZNF558, KAT6A, CCDC12,
ANKRD44, SLC3A2, OTX1, CAB39L, HYCC2, ID4, ZNF426, SNRK, IRF1, LRRC37A, FSIP2, GAS1, CDC14A, RFPL1, ZNF728, VEGFA, RBM39, SOX6, KLF16, IL1RAP, PPM1D, ZNF383, RREB1, RLF, CTAGE9,
KRT6C, SRRT, PAXBP1, LEF1, MICA, PCSK5, LYPD1, TREX2, FUS, CHFR, MYH6, MN1, PABPC1, GAN, MEX3B, IFRD1, CDKN2AIP, ACTA1, FOSB, PPP1R15A, TLCD1, POM121C, MATN4, ATAD3A, RC3H1,
SERPINC1, SNAPC4, CTAGE1, PRCC, GNAL, NARF, INAFM1, MUC5B, EDRF1, C8G, RFX3, BRD2, IL20RB, NRARP, KCTD6, C2CD2L, MAML1, POMT2, MISP3, EPM2AIP1, PRRT2, OGA, TSC1, CREBBP, GAB1,
SOX5, RCC2, LRCH4, BAIAP2L1, ZNF503, SYNJ1, RDH10, NANOS1, KMT2E, SERINC5, PDZK1P1, PHF21A, RSF1, NEFH, AMACR, PSPN, AHCYL2, ALKBH4, FLACC1, ADGRB1, NOP56, LIN9, TRIM36, RBBP5, DNM3,
TNF, GLCCI1, CNNM2, IER2, ZNF394, ATXN7L1, FRG1, GABRR2, PABPC3, RPRD1B, ATAD3B, CXCL10, DUSP4, CNNM3, PCGF1, RAD54L2, DHH, KHDC1, MFSD2B, RBM14, ACER2, CT47A3, TADA1, HOXA9, TUBB4A,
CIPC, OSGIN1, FOXJ3, MXI1, JADE3, BAZ1A, TLL2, HAND2, ELL, IBA57, HOXD11, TNFAIP2, TRIM21, CLCN5, RCE1, FOXD4L3, CT47A9, CCDC174, IL12RB2, FBXO46, TBK1, SLC25A30, SLC25A44, DAGLB, DEPP1,
AKAP8, TIGD3, CHD2, HAUS8, NEFM, AGER, UBE2S, DHX35, CLEC4A, COX6B2, KCNH1, ARL5B, TMEM64, AJM1, STRIP1, CSPP1, RASGEF1B, UGDH, PPP1R2B, CYP2C9, IER5L, CABLES1, ZC3HAV1, BCL9, MORC4,
TADA2B, GTPBP1, BAZ2B, RFPL4AL1, SOX4, MAST3, STRIP2, EP300, ARHGEF33, SLC35G5, ISYNA1, PIK3IP1, RHPN2P1, NECTIN4, TMPRSS9, EIF2AK3, FAM76B, TRIM28, ZC3H8, HSPA1A, OTULIN, ZNF2, MICU3, RNPC3, CNKSR3,
KLF12, LRIT3, MEX3C, KCNH3, CCNL1, CSRNP3, SPATA13, ATP2A1, POU3F1, DNAH5, NECTIN1, HOXD13, ATF7IP2, DUSP16, SNIP1, TUBA4A, LRRC1, FRG2C, USP38, ERBB3, RAPSN, ZFPM2, VAMP2, ZC3H12A, VGLL4,
PMS2, RASEF, EFR3B, HS6ST1, PEDS1, LY6G5B, RBM27, NR2F1, USP36, PLPPR3, ARID4B, ZNF557, ZNF716, LCOR, OSBPL7, AMH, HES7, IST1, CAVIN4, OSR1, MAFB, HNRNPH1, ZNF595, SETD2, CTU1,
ARHGEF3, KCTD7, PLCL2, PER1, CRKL, SLU7, PPIF, ERN1, ATXN7, TGFB3, ARL9, RRP12, TRIM62, CT47A6, MAPK8IP1, GTF2F1, PEG3, DLX3, CLK4, GDNF, FCHO2, MAP3K1, CYP2C19, RBM25, ASL,
ANXA2R, CRIP1, TYW1B, H4C11, PDGFA, ZNF367, TSTD1, RHPN2, MPPED1, HOXC5, CDKN1A, NFKBIA, NR4A2, GABPB1, PLEKHA3, TNFRSF10A, GPATCH2, SGK1, FOXD4L1, ZNF333, HOXA10, TET2, THOC5, IRAK2, LYG1,
SLC30A7, GPR88, SESN2, CRY2, HOXC6, CXCR4, PHF8, SART3, ZFP36, TAF3, RS1, ZNF121, SPEN, SENP5, ACOX1, CYP2C18, GADD45B, FBXO32, TLE1, SLC6A13, RAB11FIP1, PRKAB2, RBM20, AKR1B10, EFNA1,
H4C9, RBM15, HSPA1B, SFN, DNAH12, ZNF597, PLK2, NHLH1, WDR37, TUBB2B, TTC39B, CCDC9, HAUS3, ATAD3C, PRKCZ, KIF26B, RNF38, IPMK, SIRT7, LIF, DDX11L8, IP6K2, POMK, ZSCAN5DP, MKLN1,
ELF1, L3MBTL3, DENND2C, KRT5, RNF223, FOXD4L6, KDM7A, TPH1, VWDE, HDX, POLH, PRKCE, H3-5, HSPA2, CIART, C9, TRA2B, S100A14, MATN1, FOXD4L5, NDRG1, KIN, EZH2, ZFYVE27, RUNX1T1,
HBP1, PDZRN3, KLHL15, RNF152, INTS6L, MDM4, MYLIP, SERTAD3, ZNF280C, TEX29, KDM6B, PI4K2A, JAG1, TUT1, PHKG1, PTCH2, FAM222A, DBR1, TCAP, MRPS2, SPTY2D1, H4C15, POLR3B, PELI2, H4C8,
HEXIM1, RANBP10, CYTH1, FAM124A, SLC34A2, PPAT, ZC3H12D, NLRP14, BCL2L12, NAA16, RNF168, ZBTB34, AGO3, ZNF490, ZNF48, CTDP1, LHX9, BTG2, ABCF3, HOXB5, BAIAP2, CTAGE6, H4C2, GATA2, PROX1,
RASD1, H2BC5, SYT5, RBM33, FHIP1A, WFIKKN2, CEBPZ, OVGP1, ATPAF2, FOXD4L4, MIER1, H2AC20, CDC42EP2, KLHL11, MROH6, SS18L1, BMF, ASH1L, HOXA5, AGBL3, CBLB, ZNF117, RASL11A, TRIB1, RAB30,
SFSWAP, ATL1, CT47A8, SLC16A1, TXK, SLC40A1, H4C3, EEPD1, INSIG1, TLK1, NUDT4, EIF4A3, CPEB2, PRRG3, EPC1, FOXF2, PPP1R12B, CNNM4, RRN3, TSKU, MUC3B, DGKH, NFRKB, SLC23A3, ADAM32,
ADAM17, RNF150, CPSF7, TMEM169, SUFU, EBF2, DLX2, PNPLA2, BAMBI, ZNF180, GLIS2, ZMYM5, NFAT5, TRIM72, ANKRD12, BEST2, OASL, RCOR3, PLAG1, SLC30A1, PNLDC1, MXD1, LINS1, EPB41L5, LFNG,
FSCN2, KANSL1, CDK13, FGD6, SRSF10, CABP5, ALAS1, MLLT3, ZKSCAN7, ZNF112, TBC1D22B, APOA1, IL17C, KLHL28, NVL, SWT1, ID2, HOXD9, ZNF841, MKNK2, FRAT2, BCAP29, PANK2, ATRIP, LHX5,
SCAF8, AURKC, PPP1R2, INPP5B, ISL2, CD200R1, TWIST1, DGAT1, SLC22A13, IRX1, GCLC, RAB40AL, ATP1B2, NAPRT, KDM6A, PRDM2, ABTB2, SOX15, FBXL20, HMGCR, JMJD6, CNOT4, TLK2, NCOA3, WFIKKN1,
MYO5C, RIT1, URB2, TMEM81, UBN2, SIN3A, CREB5, ARID1A, RHEBL1, EGR3, NUFIP1, WDR91, CEP95, KIAA0232, USP42, HOXA13, CCNE2, ZFP36L1, TOB2, SUPV3L1, ZNF574, TMEM88, SGF29, VGF, MKRN3,
SEPTIN4, PPT2, RNF19B, FBXO21, RBM5, MIDN, FGFR3, ZNF580, HECTD2, FBXO22, GLUL, GNB1L, BCO2, RFPL3, SH3BP5, PGGT1B, USH2A, ZFP37, COLEC11, STPG3, CISH, ZNF263, ZNF408, DDN, PARP8,
RPS6KA1, USP49, NCBP3, POU3F2, COG3, ANKRD17, DNAL1, GRHL1, PRPF40A, LBH, WDR74, CCDC17, NELFA, ADAT3, VPS37D, GPR158, ARID4A, EPHA4, DCP1A, TMC7, BRWD1, ZNF496, PPTC7, DDIT4, STPG4,
AKR1B15, GDAP2, CHD8, LPAR6, PABPN1, MBTD1, RASSF5, TOB1, CDC37L1, H1-10, CSAD, SAFB, CLASRP, RND1, CTAGE4, SLC25A28, TTC33, GATC, DCAF4, PEDS1-UBE2V1, ZKSCAN8, EYA3, DENND1B, PRPF38A, SMPD3,
GPR50, PRP4K, AKAP1, MUC3A, AOC3, EFNA2, ZBTB5, GIGYF2, IRX2, HECW2, SLC22A15, PLEKHO2, PCCA, TUFT1, TNKS, EBF1, ZNF267, CT47A1, SSBP2, TUBB2A, H3-3A, RAP2A, CDKAL1, CACHD1, AKAP8L,
TENT5B, ANKRD13B, RTL5, CXCL11, FOS, BAAT, SAP30BP, DLK2, ANKRD34A, BTRC, PNRC1, BUD13, RSRP1, TRIM26, CEP85L, HAP1, LVRN, RAB8B, HIC2, ZNF880, RAB3A

Gene list: PMC8109836-ppat.1009567.s010.xlsx-deseq2 CTRL UP-GeneName
Study: PMC8109836
